Organism: Homo sapiens
Source: miEAA, GO Annotations indirect mature

microRNAs (22):
- hsa-miR-1226-3p
- hsa-miR-1323
- hsa-miR-143-5p
- hsa-miR-1911-3p
- hsa-miR-215-3p
- hsa-miR-3194-3p
- hsa-miR-335-5p
- hsa-miR-377-5p
- hsa-miR-3944-5p
- hsa-miR-4320
- hsa-miR-4667-3p
- hsa-miR-4733-3p
- hsa-miR-526b-5p
- hsa-miR-541-5p
- hsa-miR-548o-3p
- hsa-miR-5691
- hsa-miR-6086
- hsa-miR-6773-3p
- hsa-miR-6805-3p
- hsa-miR-6854-3p
- hsa-miR-6865-3p
- hsa-miR-6879-3p

microRNA set: Mo-molybdopterin cofactor sulfurase activity (GO:0008265)
